GO term: sphingomyelin phosphodiesterase activity
Species: Saccharomyces cerevisiae S288C
Database: Gene Ontology annotations
Description: Catalysis of the reaction: H2O + sphingomyelin = ceramide + choline phosphate + H+.
Identifier: GO:0004767
Synonyms: sphingomyelinase activity
Parent terms: is a phosphoric diester hydrolase activity; is a sphingophospholipase activity
Aspect: molecular function
Evidence codes: IEA electronic annotation

Genes annotated directly (1):
- ISC1 (inositol phosphosphingolipid phospholipase): enables, IEA
